Organism: Mus musculus
Source: miEAA, GO Annotations indirect mature

microRNAs (140):
- mmu-let-7b-5p
- mmu-let-7i-5p
- mmu-miR-101a-3p
- mmu-miR-103-3p
- mmu-miR-106b-5p
- mmu-miR-1187
- mmu-miR-1192
- mmu-miR-1195
- mmu-miR-1198-5p
- mmu-miR-124-3p
- mmu-miR-124-5p
- mmu-miR-125a-5p
- mmu-miR-125b-5p
- mmu-miR-1264-3p
- mmu-miR-126a-3p
- mmu-miR-126a-5p
- mmu-miR-129-1-3p
- mmu-miR-129-2-3p
- mmu-miR-130b-3p
- mmu-miR-132-3p
- mmu-miR-136-5p
- mmu-miR-139-5p
- mmu-miR-141-3p
- mmu-miR-142a-3p
- mmu-miR-146a-5p
- mmu-miR-149-5p
- mmu-miR-155-5p
- mmu-miR-15a-5p
- mmu-miR-17-5p
- mmu-miR-181a-5p
- mmu-miR-181b-5p
- mmu-miR-1843b-5p
- mmu-miR-1894-3p
- mmu-miR-1896
- mmu-miR-1912-3p
- mmu-miR-1933-3p
- mmu-miR-1b-5p
- mmu-miR-200b-3p
- mmu-miR-200c-3p
- mmu-miR-208a-5p
- mmu-miR-20a-5p
- mmu-miR-210-3p
- mmu-miR-223-3p
- mmu-miR-24-3p
- mmu-miR-26a-5p
- mmu-miR-26b-5p
- mmu-miR-27a-5p
- mmu-miR-297a-5p
- mmu-miR-297b-3p
- mmu-miR-297b-5p
- mmu-miR-297c-5p
- mmu-miR-29b-2-5p
- mmu-miR-3064-5p
- mmu-miR-3065-5p
- mmu-miR-3082-5p
- mmu-miR-3085-3p
- mmu-miR-3089-5p
- mmu-miR-3095-5p
- mmu-miR-3097-3p
- mmu-miR-30e-5p
- mmu-miR-3108-5p
- mmu-miR-324-3p
- mmu-miR-324-5p
- mmu-miR-326-3p
- mmu-miR-329-3p
- mmu-miR-335-5p
- mmu-miR-340-5p
- mmu-miR-344d-3p
- mmu-miR-344e-3p
- mmu-miR-3471
- mmu-miR-34a-5p
- mmu-miR-34b-5p
- mmu-miR-362-3p
- mmu-miR-375-3p
- mmu-miR-378a-3p
- mmu-miR-381-3p
- mmu-miR-382-5p
- mmu-miR-384-3p
- mmu-miR-3963
- mmu-miR-410-3p
- mmu-miR-410-5p
- mmu-miR-425-5p
- mmu-miR-434-3p
- mmu-miR-466a-3p
- mmu-miR-466a-5p
- mmu-miR-466d-3p
- mmu-miR-466d-5p
- mmu-miR-466e-3p
- mmu-miR-466e-5p
- mmu-miR-466f-3p
- mmu-miR-466h-5p
- mmu-miR-466i-3p
- mmu-miR-466i-5p
- mmu-miR-466j
- mmu-miR-466k
- mmu-miR-466l-3p
- mmu-miR-466l-5p
- mmu-miR-466m-3p
- mmu-miR-466m-5p
- mmu-miR-466n-3p
- mmu-miR-466n-5p
- mmu-miR-466o-3p
- mmu-miR-466p-5p
- mmu-miR-466q
- mmu-miR-467f
- mmu-miR-467g
- mmu-miR-495-3p
- mmu-miR-511-3p
- mmu-miR-511-5p
- mmu-miR-5119
- mmu-miR-5130
- mmu-miR-5133
- mmu-miR-5135
- mmu-miR-539-3p
- mmu-miR-539-5p
- mmu-miR-541-5p
- mmu-miR-590-3p
- mmu-miR-665-3p
- mmu-miR-669a-3-3p
- mmu-miR-669a-3p
- mmu-miR-669c-3p
- mmu-miR-669f-3p
- mmu-miR-669m-3p
- mmu-miR-669m-5p
- mmu-miR-669o-3p
- mmu-miR-675-3p
- mmu-miR-687
- mmu-miR-7018-3p
- mmu-miR-7023-3p
- mmu-miR-7068-3p
- mmu-miR-717
- mmu-miR-758-3p
- mmu-miR-759
- mmu-miR-764-3p
- mmu-miR-7b-5p
- mmu-miR-804
- mmu-miR-873a-5p
- mmu-miR-9-5p
- mmu-miR-92a-2-5p
- mmu-miR-98-5p

microRNA set: positive regulation of protein import into nucleus (GO:0042307)
